Transcription factor: HMBOX1 (homeobox containing 1)
Species: Homo sapiens
Database: ChEA3 tissue library, adipose
Content: genes co-expressed with the factor in samples of this tissue

Co-expressed genes (300):
DNM1P51, ZNF808, UHRF2P1, DIP2C-AS1, TULP4, MAGI2, GPATCH2L, INSL6, SPDYE5, ZC3H6, IGFL4, EPC1, TAOK1, RP11-308D16.2, ZNF19, BEAN1, RP5-1021I20.4, CROCCP3, ZNF611, ZNF442, BMS1P1, DIS3L2, NOTCH2NLA, PRR4, HSD17B2,
DLEU1, TET1, SCG3, ZNF101P2, AKAP13, RPL23AP32, HERC1, INO80D, RP3-449O17.1, POLR1HASP, CTD-2554C21.2, AGO2, SBF2, GOLGA2P11, NBEA, SNX18P3, GUSBP2, TIMM23B, BAZ2B, HLA-DPB2, SRGAP2, ZNF141, KRT18P31, SPDYE1, RP11-381O7.3,
CYP4A11, KCNV1, CCDC148, ULK4, KRT18P57, TAF1, KIF27, SLC22A25, MCPH1, NBPF1, RP11-646I6.3, SMG1P1, WDFY3, USP3, PRICKLE2, CDK12, KRT8P44, CSPG4P11, ZNF586, RP11-458D21.5, PPP2R2B, CC2D2B, SRGAP3, HNRNPA1P68, LRRC37B,
ZNF675, WHAMMP3, BIRC6, LRRC37A3, RP5-1063M23.3, AMZ1, NCOR1, ZNF765, RP11-9J18.1, RP11-551L14.4, SUGT1, NFATC3, METTL21EP, BX004987.1, TTN, SMIM8, GANC, RP11-236F9.2, ANKRD20A5P, ADAM20, TPTE2P2, HLA-L, ZNF154, GTF2IP12, ATAD2B,
ERVFRD-1, PARGP1, LRRC37A4P, CSPG4P10, AC007040.11, RRN3P3, LINC00680, ADAM32, DYNAP, FRRS1L, AC156455.2, RP11-453N18.1, ZNF701, AC006116.20, BMS1P2, ZNF891, FRG1HP, PFN1P2, ZNF814, RP11-124L9.2, RP11-177B4.1, CSNK1G1, FER1L5, KPNA6, IGHEP2,
EML6, ZNF782, CCDC171, ZNF91, CHFR, AGAP1, TPH2, PKD2L2, TRIM17, RPL18P10, ZNF407, RPSAP36, LARGE1, RRN3P2, USP54, CECR7, KMT2C, ERVW-1, CATSPERB, SMG1, ANKRD20A19P, EEF1DP3, ZNF608, C12orf60, LRIG2,
PDPK2P, ZNF573, THSD7A, DPY19L2P2, HAPSTR1, ALMS1, MUC20, KCNB1, KCNJ13, ADAM20P1, RP13-726E6.2, ALG1L2, KMT2A, TUNAR, RP11-456J20.1, ZNF462, ZNF264, ERCC6L2, MCM9, NBEAL1, CARINH, RPL23AP18, RP11-849H4.2, HOXA6, RPSAP16,
DDHD1, SMG1P5, SLC71A3P, LONP2, RP11-507M3.1, ADCY2, MBD5, RP1-131F15.2, ANKRD20A3P, ZNF727, SCAND2P, MPV17L, TET3, TTC6, SMURF1, PRELID2, PLEKHM3, ZNF773, CCDC32, CYP46A1, RP11-144C15.1, ZNF525, TANGO6, SPECC1L-ADORA2A, HECTD4,
LCOR, RP11-465B22.3, AC093642.5, FAM135B, RPL23AP17, GPR37L1, SMIM31, RP11-1023L17.1, ZNF236, PHB1P12, R3HDM2, NUTM2B, KRT8P39, NKAPP1, AP000769.1, LMTK2, ASH1L, USF3, RP5-867C24.1, ANKRD17, DET1, IGSF5, ADAM21, HNRNPU, MED6,
CSMD3, SHPRH, RBM12B, MYCBP2, HNRNPA1P14, WRN, SHISAL2A, LCORL, CEP152, ST13P10, ZNF208, SMG1P6, RP3-354N19.3, OPRD1, TIGD1, ALG10, KIAA2012, RASGEF1B, GALR1, CDR1, TAS2R12P, SZT2, SCN1A, HNRNPA1P76, CCDC85C,
RAD9B, GIGYF2, NAV1, ZNF543, UBE2Q2P1, MED13, TLN2, RGSL1, ZNF552, ZC3H10, IFT38, PSPC1, RP11-33B1.1, ZNF718, KDM5A, CEP350, USP31, ARHGEF38, SMAD2, ZNF805, ADRA1A, RP11-98J23.2, PMM2, RP11-506B6.7, CTTNBP2NL,
RP11-574E24.3, CTD-2562G15.2, CUBN, HELZ, NFAT5, SRARP, STX17, CPLANE1, CCSER1, RDH16, USP6NL, ZNF717, ZNF460, SLX4, IQANK1, PDXDC2P, ZC3H12B, RCL1, NBPF9, FAM161B, CCDC169, LRRC37BP1, VSTM2A, RP11-184J23.2, ZNF839
